# epidermis development

Organism: Homo sapiens
Source: Harmonizome dataset GO Biological Process Annotations 2023
Set type: biological process
Association: gene-biological process associations from curated gene annotations
Measurement: association by literature curation

The process whose specific outcome is the progression of the epidermis over time, from its formation to the mature structure. The epidermis is the outer epithelial layer of a plant or animal, it may be a single layer that produces an extracellular material (e.g. the cuticle of arthropods) or a complex stratified squamous epithelium, as in the case of many vertebrate species. (Gene Ontology, GO_0008544)

Genes (86):
- SPINK5 (serine peptidase inhibitor Kazal type 5)
- SPRR2D (small proline rich protein 2D)
- CASP14 (caspase 14)
- SPINT1 (serine peptidase inhibitor, Kunitz type 1)
- COL17A1 (collagen type XVII alpha 1 chain)
- PPP3CA (protein phosphatase 3 catalytic subunit alpha)
- PLOD1 (procollagen-lysine,2-oxoglutarate 5-dioxygenase 1)
- ATP2C1 (ATPase secretory pathway Ca2+ transporting 1)
- COL7A1 (collagen type VII alpha 1 chain)
- KRT14 (keratin 14)
- HLA-DRB1 (major histocompatibility complex, class II, DR beta 1)
- S100A7 (S100 calcium binding protein A7)
- POU2F3 (POU class 2 homeobox 3)
- WNT10A (Wnt family member 10A)
- FGF7 (fibroblast growth factor 7)
- KRTDAP (keratinocyte differentiation associated protein)
- EDAR (ectodysplasin A receptor)
- UGCG (UDP-glucose ceramide glucosyltransferase)
- LAMC2 (laminin subunit gamma 2)
- ZNF750 (zinc finger protein 750)
- STS (steroid sulfatase)
- YBX1 (Y-box binding protein 1)
- HOXB13 (homeobox B13)
- LCE2B (late cornified envelope 2B)
- DCT (dopachrome tautomerase)
- GRHL2 (grainyhead like transcription factor 2)
- KRT32 (keratin 32)
- FOXN1 (forkhead box N1)
- GJB5 (gap junction protein beta 5)
- KDM5A (lysine demethylase 5A)
- LAMB3 (laminin subunit beta 3)
- SPRR1A (small proline rich protein 1A)
- SPRR1B (small proline rich protein 1B)
- EMP1 (epithelial membrane protein 1)
- EDA2R (ectodysplasin A2 receptor)
- EVPL (envoplakin)
- GLI1 (GLI family zinc finger 1)
- SPRR2G (small proline rich protein 2G)
- TGM5 (transglutaminase 5)
- KRT2 (keratin 2)
- SPRR3 (small proline rich protein 3)
- KRT85 (keratin 85)
- ACER1 (alkaline ceramidase 1)
- GRHL1 (grainyhead like transcription factor 1)
- DSP (desmoplakin)
- KRT15 (keratin 15)
- PTHLH (parathyroid hormone like hormone)
- KRT34 (keratin 34)
- FGFR2 (fibroblast growth factor receptor 2)
- KPLCE (KPRP N-terminal and LCE C-terminal like protein)
- DLL1 (delta like canonical Notch ligand 1)
- KRT5 (keratin 5)
- NTF4 (neurotrophin 4)
- CRABP2 (cellular retinoic acid binding protein 2)
- OVOL3 (ovo like zinc finger 3)
- FLOT2 (flotillin 2)
- ASIC2 (acid sensing ion channel subunit 2)
- KRTAP5-9 (keratin associated protein 5-9)
- GRHL3 (grainyhead like transcription factor 3)
- MANSC4 (MANSC domain containing 4)
- WAS (WASP actin nucleation promoting factor)
- KLK14 (kallikrein related peptidase 14)
- SCEL (sciellin)
- CDSN (corneodesmosin)
- ATP2A2 (ATPase sarcoplasmic/endoplasmic reticulum Ca2+ transporting 2)
- GATA6 (GATA binding protein 6)
- KRT31 (keratin 31)
- KLK5 (kallikrein related peptidase 5)
- OVOL2 (ovo like zinc finger 2)
- CALML5 (calmodulin like 5)
- HDAC2 (histone deacetylase 2)
- KLK7 (kallikrein related peptidase 7)
- KRT83 (keratin 83)
- OVOL1 (ovo like transcriptional repressor 1)
- SPRR2F (small proline rich protein 2F)
- SPRR2B (small proline rich protein 2B)
- LAMA3 (laminin subunit alpha 3)
- KRT9 (keratin 9)
- ALDH3A2 (aldehyde dehydrogenase 3 family member A2)
- CCN2 (cellular communication network factor 2)
- FLG2 (filaggrin 2)
- HDAC1 (histone deacetylase 1)
- SPRR2E (small proline rich protein 2E)
- SVEP1 (sushi, von Willebrand factor type A, EGF and pentraxin domain containing 1)
- CERS3 (ceramide synthase 3)
- FABP5 (fatty acid binding protein 5)

Link: http://amigo.geneontology.org/amigo/term/GO_0008544
